Organism: Homo sapiens
Source: miEAA, miRPathDB KEGG mature

microRNAs (4):
- hsa-miR-324-5p
- hsa-miR-331-3p
- hsa-miR-6733-3p
- hsa-miR-92a-3p

microRNA set: Proteasome
